Organism: Homo sapiens
Source: Enrichr library PFOCR Pathways 2023
Set type: genes read from a pathway figure of a published paper
Resource: https://pfocr.wikipathways.org/

Genes (11):
- SMURF1 (SMAD specific E3 ubiquitin protein ligase 1)
- ZEB1 (zinc finger E-box binding homeobox 1)
- ESRP1 (epithelial splicing regulatory protein 1)
- TWIST1 (twist family bHLH transcription factor 1)
- TRAF6 (TNF receptor associated factor 6)
- CDH1 (cadherin 1)
- CDH2 (cadherin 2)
- ESRP2 (epithelial splicing regulatory protein 2)
- TRAF4 (TNF receptor associated factor 4)
- ZEB2 (zinc finger E-box binding homeobox 2)
- HAS2 (hyaluronan synthase 2)

Set: PMC6274739 F2
Study: PMC6274739
